Set: Optic atrophy 6
Species: Homo sapiens
Database: Enrichr library Rare Diseases GeneRIF ARCHS4 Predictions
Set type: genes associated with a disease
Resource: https://www.ncbi.nlm.nih.gov/gene/about-generif

Genes (200):
SVOP, SYP, STX1A, KCNJ9, ATP1A3, KNDC1, EEF1A2, GALNT17, NDRG2, PDZD4, NACAD, CHRM1, KIF1A, RUSC2, APBA2, NRXN2, PCSK1N, CEND1, PNMA2, LYNX1, SYNGR1, PACSIN1, CLASP2, FAM219A, TEF,
TMEM151A, FAM163B, PPFIA3, CALY, SLC8A2, B4GAT1, SNAP25, DIRAS1, SCN1B, MAP1A, TUBB2A, APLP1, KCNT1, PTPN5, DYNC1I1, SEPTIN5, MAPRE3, RAPGEF4, APBA1, NMNAT2, PLEKHB1, RTN1, TPPP, KIF5A, ENO2,
MAPT, SCAMP5, SLC12A5, CA11, DNAJC6, ADGRB2, DLG4, CAMK2A, SNPH, GDI1, PNMA8B, RIMS3, BRSK2, KIF3C, SRCIN1, DIRAS2, NDRG4, LMTK3, RBFOX3, KCNC2, CAMK2B, ARHGEF4, CHD5, SCN2B, RAP1GAP,
PRRT2, BRSK1, VAMP2, SYT1, KIF1B, TMEM59L, DTNA, STMN4, OLFM1, CHN1, ATP6V0A1, NEURL1, ATCAY, REEP2, ADAM11, CPLX1, NCS1, PNMA8A, DLGAP1, RTN3, ASPNAT, SLC25A23, GABRD, PRKAR1B, PPP2R5B,
CADM3, DOCK3, DUSP8, SV2A, STXBP1, ATP2B2, RAB3A, SLC6A1, ACSL6, CLIP3, NFASC, GNAO1, KLC1, TMEM151B, TMEM130, KLC2, BSN, GRIN1, VSNL1, RPH3A, SYN1, CPLX2, PHYHIP, NAPB, ATP6V0E2,
MAP2, NPTXR, FAM131B, CLCN4, SLC22A17, TUBB4A, EPB41L1, SYN2, JPH3, MAPK8IP2, SPTBN4, HPCAL4, KCNJ4, FEZ1, HCN2, AGAP1, TOM1L2, CABP1, RCAN2, PFKM, MAPK8IP1, SCN3B, SLC6A17, PPFIA4, MCF2L,
FBXL16, SEPTIN4, IPO13, GABBR1, CARNS1, SNCB, DNM1, NCDN, SH3GL2, C14orf132, B3GAT1, SCD5, NGRN, SV2B, PPP2R2C, RASGRF1, FAIM2, RUNDC3A, SLC17A7, PALM, RP5-1187M17.10, STX1B, PSD, TSPAN7, BMERB1,
SNAP91, UNC13A, ATP2B3, SULT4A1, CELF3, ABCA2, RAB6B, MTURN, KCNC1, CDK5R2, SYT11, CASKIN1, SEZ6L2, KCNA2, KCNQ2, GPRC5B, APBB1, CLSTN3, LGI3, PDE4DIP, FXYD6, PREPL, SEPTIN3, TMEM179, MAST1
